Organism: Homo sapiens
Source: CellMarker 2.0
Tissue: Ovarian follicle
Condition: normal

Marker genes (5):
- CHST8 (carbohydrate sulfotransferase 8): experiment (PMID 25775029)
- FSHR (follicle stimulating hormone receptor): experiment (PMID 25775029)
- GLDC (glycine decarboxylase): experiment (PMID 25775029)
- GPX3 (glutathione peroxidase 3): experiment (PMID 25775029)
- MGARP (mitochondria localized glutamic acid rich protein): experiment (PMID 25775029)

Cell type: Granulosa cell, Ovarian follicle
Cell Ontology: CL:0000501
Papers: Transcriptome comparisons identify new cell markers for theca interna and granulosa cells from small and large antral ovarian follicles. PloS one 2015 (PMID 25775029)
